Protein tyrosine phosphatase (PTP)
Therapeutic Target Database, clinical trial target

Synonyms: PTPase; PTPN
Class: Phosphoric monoester hydrolase

Drugs by highest clinical status
Phase 2a: INCB13739 (inhibitor)
Phase 1/2: KP-100 (inhibitor)
Investigative: Pervanadate (inhibitor); Diamide (inhibitor)
